Organism: Homo sapiens
Source: ChEA3 tissue library, upper GI
Content: genes co-expressed with the factor in samples of this tissue

Co-expressed genes (300):
HCG4P7, ZBTB45P2, GAPDHS, IFNWP19, CYP27B1, NDUFV2P1, POLDIP2, AC093724.2, KRT8P46, AC068279.3, RP11-27I1.4, RP11-496I2.5, NBEAP3, FAM91A3P, ACTG1P10, CPSF1P1, RP11-274B21.2, LA16C-60H5.7, NLRP3P1, DUXAP8, CSAG3, HNRNPA1P7, RIOX1, SPDYE2B, AL589743.1,
TP53TG3D, PCBP2, TUBA3D, ZBTB45P1, KRT18P7, TRIM17, LRRC37A15P, CDRT15P1, ZBTB32, IGHE, ULK4P2, RP11-346M5.1, CD101, RNF2P1, SPTLC1P1, AC010547.9, CDRT15, HPD, BMS1P3, RP11-723O4.3, RP11-262H14.11, RP11-55J15.2, RP11-73B2.6, FAM91A1, BEND3P3,
AC027682.1, RP11-495P10.10, AC243587.1, HMGN2P5, RP11-50E11.2, RP11-343C2.9, SPDYE18, XXBAC-BPG181B23.6, NBPF7P, RAB1B, TSSK2, KIAA0040, RP11-274B21.13, CYP4F23P, CICP16, OPLAH, UBE2L4, ZNF705EP, RPL23AP1, TSSK1B, RP5-1065J22.4, CTB-75G16.1, PCBP2P1, EIF4BP2, RP11-752G15.4,
AC012501.3, RP11-392E22.5, IL9RP3, CTD-2547E10.6, RP11-404P21.9, RP11-192N10.2, NUP210P3, MAL2, VWFP1, KRT8P47, TUBA3E, LDHAL6B, ST3GAL1P1, RP11-690I21.3, AL450992.6, CALML3, CTC-250P20.2, KRT18P60, BMS1P7, CYP4F25P, TPBGL, RP11-100G15.12, AGAP13P, RP11-403P17.5, SAA2-SAA4,
CSPG4P13, CTD-2575K13.6, IFITM4P, FAM90A12, AC010642.2, PRSS51, FAM25BP, AC018804.6, RP11-23J9.7, HCG22, XXBAC-BPG32J3.20, CATSPERZ, DDIT4L, RP11-69H7.2, MT1X, SIGLEC6, SNX18P26, RBBP4P2, AC096579.13, ANKRD20A17P, TRGV2, SAA4, WHR1B, SIGLEC22P, FDPSP7,
AC004381.8, GCSHP3, CH17-478G19.2, ADAM21, RP11-551L14.8, GPR79P, RP11-10K17.3, PKD1L3, RP11-141C7.5, RP11-369J21.13, RP11-119D9.4, RP5-1173I20.1, RP11-885B4.2, RP11-236F9.2, SFTA3, CLDN34, PDZK1P1, RP11-84A14.6, RP11-702H23.2, NT5C1B, AQP2, PPP1R2P1, MED28P7, IGKJ2, RP3-511B24.5,
TRBV27, ACOT6, CTD-2285G11.1, RP11-403I13.9, IGKJ1, RP11-23J9.6, OR5BK1P, C5orf67, AC007389.1, AC007272.3, PCED1B, RP11-58C22.1, AC003958.1, KRT41P, AP005242.1, NBPF5P, DPYS, ANTXRLP1, KRTAP5-2, DPPA2P4, RP11-15B24.3, MT1DP, RP3-465N24.5, OR1H1P, LDC1P,
OR6E1P, OR7E28P, IGHGP, UBE2L2, DEFB109B, RAB40AL, KCNK4, RP11-303G3.6, PGBD4P3, AP002884.2, ANTXRL, IGKJ4, CYP19A1, AC131097.4, HHATL, RP11-403I13.4, ASS1P1, CYP4A26P, IMPA1P1, MYBPC1, RP11-1036E20.7, RP11-96A1.4, BP-2171C21.2, AC114737.3, TTN,
RP11-645C24.4, RNY4P13, RP11-403F21.4, RP11-157L3.6, REG3G, TMSB4XP6, PARP4P3, RP11-1221G12.2, OR8T1P, CTD-2313N18.7, TRGV5, LILRA3, SPATA20P1, RP11-402G3.5, RP11-231I13.2, RP11-119F19.4, CACNA1S, AC055876.1, AC092835.2, MYADML2, C3orf80, RBMY2BP, FAM25C, BMS1P21, NRN1L,
GPR78, OR2C3, CYP2G1P, SELENON, RP11-193F5.4, RP13-210D15.9, OOSP1, HMGN2P27, IGKV3OR2-268, RBMY2CP, RBMY2DP, TBC1D3B, AC144568.4, OR5BT1P, TRGV3, MRPS6P2, TRGV4, RP11-848G14.2, RPL29P23, NUS1P2, AC073464.7, TRGV1, ENPP7P4, OR52V1P, FAM238A,
SERTM2, FAM25G, GRIFIN, ZP3RP, UOX, CPO, AKR1C8, ORM1, ANKRD18CP, RP11-402G3.3, CEACAM20, C3orf85, RP11-506K19.1, OR5BA1P, HSFY2, LRRC37A6P, YTHDF3, SLC25A24P1, RP11-508N22.9, HMGN2P36, HSD3BP5, RP11-65N13.6, UBE2Q2P11, FGL1, RP11-123K3.4,
GS1-259H13.13, RP11-81A22.5, RP11-211N8.3, UMOD, OR5E1P, MYOT, RNF126P1, RP11-618P13.1, HCG27, RP11-12A20.11, PDPK2P, OR6F1, SYT14P1, TUBA1C, DRC11L, CLCA3P, CDK3, KRT37, XX-FW81066F1.2, RNASE2, FAM187B2P, FRG2KP, MALL, RP11-132M7.2, MAGEB17

Transcription factor: E2F4 (E2F transcription factor 4)
